Disease: Cardiac sarcoidosis
Species: Homo sapiens
Database: DisGeNET, all sources
UMLS: C0392077
Class: Disease or Syndrome

Score 0.1 to 0.3 (1):
SMUG1

Score below 0.1, mostly text-mined (8):
TNF, CALCR, CALR, HLA-DQB1, LTA, SLC6A8, MIR126, MIR223
